Organism: Homo sapiens
Source: miEAA, miRTarBase mature

microRNAs (27):
hsa-let-7a-5p hsa-let-7b-5p hsa-let-7c-5p hsa-let-7d-5p hsa-let-7e-5p hsa-let-7f-5p hsa-let-7g-5p hsa-let-7i-5p hsa-miR-1247-3p hsa-miR-202-3p hsa-miR-219b-3p hsa-miR-25-5p hsa-miR-302f hsa-miR-3929 hsa-miR-4458 hsa-miR-4478 hsa-miR-4500 hsa-miR-485-5p hsa-miR-658 hsa-miR-665 hsa-miR-6746-5p hsa-miR-6771-5p hsa-miR-6884-5p hsa-miR-6888-5p hsa-miR-7160-5p
hsa-miR-7162-3p hsa-miR-98-5p

microRNA set: EMILIN2
